Organism: Mus musculus
Source: miEAA, miRTarBase mature

microRNAs (1):
mmu-miR-34b-5p

microRNA set: Plekhb2
